L-glutamine
Homo sapiens, Probes & Drugs

Targets (7):
- ALOX15 (arachidonate 15-lipoxygenase): biochemical pActivity 4.4
- BLM (BLM RecQ like helicase): biochemical pActivity 8.55
- CTPS1 (CTP synthase 1): substrate, antagonist
- GPRC6A (G protein-coupled receptor class C group 6 member A): agonist
- PMP22 (peripheral myelin protein 22): biochemical pActivity 4.07
- PPAT (phosphoribosyl pyrophosphate amidotransferase): substrate
- SLC1A5 (solute carrier family 1 member 5): cellular pActivity 4.48
